indirect
Homo sapiens, Harmonizome dataset GeneRIF Biological Term Annotations

Set type: biological term
Association: gene-biological term associations from literature-supported statements describing functions of genes
Measurement: association by literature curation

Genes (245):
ABCG1, ACTA1, ACTA2, ADAMTS1, ADIPOQ, ADRM1, AGTR1, AHR, AKT1, ALDH1A1, AMH, APBA1, APOH, APP, AR, ARHGDIA, AURKA, BCCIP, BCHE, BDKRB1, BDNF, BIK, BLVRA, BMP4, BRCA1,
BSG, CACNA1C, CAMP, CBL, CCL2, CCNA2, CCND1, CD38, CD4, CDC42, CDCA2, CDK1, CDK4, CDKN1A, CDKN2A, CFTR, COL1A1, COL3A1, COL9A2, COL9A3, CREB1, CREBBP, CRH, CRYAB, CSF2,
CSF3, CTH, CTNNB1, CXCL8, DICER1, DKK1, DKK2, DKK3, DNMT1, DUSP1, E2F1, E2F4, EFEMP1, EGFR, EIF2A, EIF5A, ELAVL1, EPHB6, EPOR, ERBB2, ESR1, ESR2, EWSR1, F2R, F3,
F8, F9, FAS, FCGRT, FGF2, FGFR2, FHL2, FKBP5, FLT1, FMR1, FNDC5, FOS, FOXP3, FUBP1, FURIN, FYN, GATA3, GCG, GHRL, GLP2R, GNRHR, GSTM1, GSTT1, H19, HDAC1,
HGF, HLA-DRB1, HLA-G, HMOX1, HNF4A, HTRA1, HTRA3, IFNG, IGF2R, IL17A, IL1B, IL2RA, IL6, IL7, INHBA, IRF4, IRF6, ITGB3, IVL, JAK2, JUN, KCNMA1, KITLG, KLRC1, KRTAP24-1,
LATS2, LEP, LEPR, LRG1, MAPK1, MAPK3, MAPT, MEF2A, MET, MIR140, MIR150, MIR190A, MIR21, MIR222, MIR302A, MIR33A, MIR3940, MMP1, MMP14, MMP3, MMP9, MTDH, MYC, MYCN, NCOA3,
NDRG1, NDUFAF1, NEDD8, NF2, NFKB1, NOTCH1, NR1I3, NR2F2, NR3C1, NTF3, OGG1, OPA1, OSBPL8, PAPPA, PAX5, PDCD4, PEBP1, PGF, PGR, PIGR, PIK3CA, PLG, PLXNB3, PML, POU2F3,
POU5F1, PRKCI, PRKDC, PRLR, PSMG1, PTGS2, PTHLH, PTK2B, RAC1, RACGAP1, RAF1, RARA, RB1, RBP2, RBPJ, RHOG, RNF14, RPS6KB1, S100B, SAFB, SCGB2A1, SEMA5A, SERPINH1, SHC1, SHMT1,
SIGMAR1, SIRT1, SLC12A4, SLC12A5, SLC12A6, SLC12A7, SLC22A1, SLC26A3, SLC31A1, SLC6A3, SLC7A1, SMAD6, SMAD7, SNCA, SORL1, SPARC, SPINK5, SRC, SREBF1, SRF, SRSF3, STAT1, STK16, STXBP1, TBX1,
TBX2, TBX3, TERF1, TFPI2, TGFB1, TLR4, TNF, TNFRSF14, TNFSF11, TNFSF4, TP53, TP63, TP73, TRPM2, UBA3, VDR, VEGFA, YWHAE, YY1, ZBTB7A
